# GO0070374 positive regulation of erk1 and erk2 cascade

Organism: Rattus norvegicus
Source: miEAA, miRWalk GO mature

microRNAs (6):
rno-miR-133a-3p rno-miR-133b-3p rno-miR-25-3p rno-miR-30c-5p rno-miR-494-3p rno-miR-92b-3p
